wing vein L2
Drosophila melanogaster, FlyBase phenotype annotations (phenotypic class, or the anatomical structure affected)

The second most anterior longitudinal vein of the wing blade.

Identifier: FBbt:00004760
Synonyms: fused second and third branches of radius; radius 2+3; wing veins R2+3
Parent terms: is a longitudinal vein

Genes whose perturbation gives this phenotype (58):
- Adv (Additional veins): Adv<1> PMID:12502252
- al (aristaless): al<ice> PMID:8104704; al<ex> (somatic clone) PMID:9778507
- aos (argos): aos<hs.PSa> PMID:8026629
- ash2 (absent, small, or homeotic discs 2): ash2<I1> (ectopic, somatic clone) PMID:12068954; ash2<S112411> PMID:15371308; ash2<S112411> PMID:12068954
- ast (asteroid): ast<1> PMID:17247151
- ci (cubitus interruptus): ci<94> (somatic clone) PMID:11171398
- cni (cornichon): cni<1> PMID:16396907
- csw (corkscrew): csw<lf> (distal, maternal effect) PMID:11014820; csw<lf> PMID:16399795
- Dad (Daughters against dpp): Dad<212> PMID:21671915
- Dd (Dullard): Ctdnep1<G0269> PMID:21790556
- Delta (delta): Delta<M3> PMID:9169839; Delta<M1> PMID:10683181; Delta<9P> PMID:22558447; 8 more
- dpp (decapentaplegic): dpp<s8> (distal) PMID:9056776; dpp<s4> (distal) PMID:9056776; dpp<s4> PMID:9056776; 4 more
- Dr (Drop): Dr<Δ68> (dorsal, somatic clone) PMID:11546743
- dve (defective proventriculus): dve<01738> (proximal) PMID:12874133
- E(Egfr)B56 (Enhancer of Egfr B56): E(Egfr)B56<B56> PMID:9383058
- Egfr (Epidermal growth factor receptor): Egfr<E1> PMID:18653542; Egfr<E3> PMID:15371308
- fs(1)N (female sterile (1) Nasrat): fs(1)N<rv1> PMID:8510653
- gammaTub23C (gamma-Tubulin at 23C): γTub23C<Pl-2> PMID:18780727
- gbb (glass bottom boat): gbb<2> PMID:10353905; gbb<4> PMID:10353905; gbb<1> PMID:9636086; 1 more
- gro (groucho): gro<1> PMID:7588079
- H (Hairless): H<10>; H<2> PMID:19174465; H<mutNLS3NES> PMID:38790181; 3 more
- hh (hedgehog): hh<Mrt> PMID:9858670; hh<h9D> PMID:7958947; hh<Mrt> PMID:24931604; 1 more
- Hipk (Homeodomain interacting protein kinase): Hipk<4> (ectopic, somatic clone, somatic clone) PMID:19088090
- hry (hairy): hry<1> PMID:2479541; hry<2> PMID:2479541
- inv (invected): inv<W> PMID:7630417
- kni (knirps): kni<ri-M4> PMID:28305413; kni<riM> PMID:12466192; kni<ri-92f> PMID:12466192; 10 more
- ltl (larval translucida): ltl<2> (somatic clone) PMID:21266407
- M(3)69E (Minute (3) 69E): M(3)69E<3>
- M(3)80 (Minute (3) 80): M(3)80<1> (heat sensitive) PMID:6795082
- Mad (Mothers against dpp): Mad<12> (cell autonomous, somatic clone) PMID:11290719
- mam (mastermind): mam<KE372> PMID:28305666; mam<21> PMID:28305666
- Mer (Merlin): Mer<3> PMID:11404331
- mod(mdg4) (modifier of mdg4): mod(mdg4)<ul> PMID:18202363
- N (Notch): N<Ax-1> PMID:10493744; N<Ax-M2> PMID:28305413; N<int.hs> (heat sensitive) PMID:9310323
- nub (nubbin): nub<1> PMID:9326622
- Prl (Proxless): Prl<1>
- ptc (patched): ptc<G20> PMID:9383063
- rasp (rasp): rasp<M82> (somatic clone) PMID:11748147
- rho (rhomboid): rho<6> (germline clone) PMID:10331978; rho<ve-1> PMID:15013794; rho<ve-1> PMID:7883070; 1 more
- rn (rotund): rn<921503>; rn<13-1>; rn<3>; 5 more
- S (Star): S<X155> (germline clone) PMID:10331978
- salm (spalt major): salm<1> (ectopic) PMID:9006064; salm<1> (ectopic) PMID:9753669; salm<16> (ectopic) PMID:9006064; 1 more
- sbs (stubs): sbs<1>
- scal (scabrous-like): scal<1>
- sll (slalom): sll<7E18> (somatic clone) PMID:12853478
- sog (short gastrulation): sog<EP7> PMID:12835400
- Su(dx) (Suppressor of deltex): Su(dx)<sp> (heat sensitive) PMID:9832525
- Sulf1 (Sulfated): Sulf1<ΔP1> (somatic clone) PMID:21806980
- svr (silver): svr<poi> PMID:16556608
- telegraph (telegraph): telegraph<1>
- thv (thick vein): thv<1>
- thvd (thick vein delta): thvd<1>
- tkv (thickveins): tkv<7> PMID:22949619; tkv<Ubi-p63E.Tag:HA> PMID:21671915; tkv<4> PMID:21671915
- vg (vestigial): vg<s2> PMID:8923297
- vli (veins longitudinally shortened): vli<1>
- Vno (Vein off): Vno<1> PMID:28305413; Vno<1>
- vri (vrille): vri<3> (maternal effect) PMID:9258679
- wds (will die slowly): wds<1> PMID:4631596; wds<2> PMID:4631596
